Organism: Homo sapiens
Source: ChEA3 tissue library, skin
Content: genes co-expressed with the factor in samples of this tissue

Co-expressed genes (300):
SCAND3 C19orf48P NDUFS7 ZGPAT RTL1 RABGGTB BLTP3A RPL7P9 H2BP1 RP11-431K24.2 KRTAP15-1 IL6STP1 PXT1 ETF1P3 NEURL2 CYP2A13 ADAMTS18 ANKRD33 CBX8 SUGP1 EIF4A2P4 RP11-700P18.1 DNAJB5P1 TMEM107 SIAE
CDC42SE1 PGLYRP1 RANBP1 VDAC1P11 RP11-440J4.2 AC104389.2 DEFA4 SHF NUDT19P3 RP11-549B18.3 ZBTB45P1 RP11-613E4.4 AC007041.2 C10orf62 RP11-628J14.1 RETN MYO1H UST FAM81A CTD-2554C21.1 UBTFL11 PHB2 DEFA3 CDC5L AURKAP1
DAW1 C12orf57 RPL21 DBP SAMD13 UBAP2 H4C5 C14orf180 RBKS RP11-435I10.5 RBMX RP11-570P14.1 HES7 CTD-2550O8.5 TMC5 WDR24 ZNF688 C4BPAP2 C19orf73 COX7C RNF215 H2AC15 AC091493.1 CSKMT RP5-1121H13.1
GBP1P1 SNHG33 IL1RAPL1 ZNF414 CELF5 CTBP2P2 USF1 AC002429.5 TRO RP11-717K11.2 GNL3 HBZ DNAJB12 BCRP1 ZNF887P ATP8A2 MAPK9 ZNF75A LGALS12 ADCY9 RP11-451G4.2 MAPKBP1 ZIC1 ZSCAN23 LRRC14B
ANGPTL8 AC008686.1 ZNF282 HNRNPLP2 RET PMS2P7 ZNF784 RP11-136C24.3 LMO3 DPP9 AC004386.4 NECAP1P2 PHOSPHO1 RP11-701H24.9 ZNHIT2 RPL23A MAGED4 NTN3 RP11-61N20.3 AC104389.1 GPR35 GRIA4 CELF4 ALKBH6 RING1
BNIP3P1 ACTL10 MYL12BP1 RHD LIPE PCDHGB6 SLC25A48 MUS81 SNHG32 SERBP1P1 RBM14 RP11-358L22.2 ATRIP SLC22A12 SLITRK1 WASHC2FP AC069368.3 SDHA SMPD2 SRP68 RGP1 RPL13A CHD5 CTD-2062F14.2 PRRT4
HSPBP1 DEFA1B HOXB4 EFR3B ZNF792 FOXD2 NOP58 AGAP3 HEPACAM AL022578.1 RP11-74E24.2 GCM1 RPL24P4 CNKSR2 STPG3 PDIA3P1 FAM110D LSM14B CDKL1 SMG8 ABTB1 CCAR1 IL32 H4C16 MYF5
DPP6 CTD-2528L19.4 HBG1 ZNF66 SETP5 RNF123 SYCP3 MTHFD2P1 TUBGCP2 RP11-864I4.1 CC2D1B RP11-20I23.3 IFT57 ZNF646 NUDT4B NUDT4P2 ZNF672 FOXB1 RNF31 EMX2 ZNF214 RNASEH2C KIF3B MTA2 KAT8
TRIM80P CEP164 CD3G ATXN7L3 CAMK2B ARHGEF25 C9orf43 ADRB1 PITX1 OPRK1 POLR1A KXD1 RPL17 ABC7-42418200C9.1 RP11-178C3.8 NOP56 ABCF3 PRR25 ARMC5 MDGA2 C9orf78 RP11-820K3.2 EHD1 CENPB PRCC
ABHD15 AC098824.6 HOOK2 SUZ12P1 CTD-3092A11.1 COG8 AC003002.6 LYPD4 NIFKP4 AGAP2 PTPRR CTD-2192J16.24 SEPHS1P4 PNLIP KAT5 RP1-34B20.21 NOL6 KLC2 FAR1P1 MEPCE ENTPD6 RBP4 TECPR2 SHISA6 KBTBD11-OT1
NPHP4 AZIN2 RPS3AP46 TOP3B TIMM50 CFAP157 DKC1 RP1-317E23.6 SERAC1 ASXL1 KCTD5 H2AC21 PCSK6 GDF9 TAF6L TCAF1P1 GTF3C5 ZNF821 SYT12 NECAB3 MAP2K2 TP53TG5 DDX39B AC007562.1 H4C2
PTPA TOR2A RP11-107K17.2 INO80E MYO3B ESRRA YTHDF2P1 LRRC37A ZNF653 RP5-928E24.4 MMACHC TRIML2 PPP1R9B INTS1 NOP9 PPIL6 FZR1 KBTBD11 SH3PXD2A CLEC11A MTND4P13 CSF2RA TCEAL6 SFI1 KCNA6

Transcription factor: ZNF324B (zinc finger protein 324B)
